Organism: Homo sapiens
Source: KEA3, ARCHS4.coexp library
Content: genes co-expressed with the kinase across public RNA-seq samples

Co-expressed genes (300):
ABCA2, ABHD8, ABR, ACAP3, ADAM11, ADCY1, ADCY5, ADGRB1, ADGRB2, ADGRL1, AGAP1, AGAP2, AGAP3, AK5, ANKRD24, APBA1, APBB1, APC2, APLP1, ARHGAP33, ARHGDIG, ARHGEF25, ARHGEF4, ARHGEF9, ARNT2,
ASPHD1, ASPNAT, ATP13A2, ATP1A2, ATP1A3, ATP2B2, ATP2B3, ATP6V0A1, B3GAT1, B4GALNT4, B4GAT1, BEGAIN, BRSK1, BRSK2, BSN, CA11, CABP1, CACNG3, CACNG7, CADM3, CALM3, CALY, CAMK1G, CAMK2A, CAMK2B,
CAMK2N1, CAMKK1, CAMKV, CASKIN1, CBARP, CBX7, CDH22, CDK18, CDK5R2, CELF3, CEND1, CEP170B, CERS1, CHD5, CHN1, CHRM1, CHRM4, CHST1, CLIP3, CLSTN1, CLSTN3, CNTNAP1, CPLX1, CPLX2, CRACDL,
CRTC1, CTIF, CTNND2, CTXN1, DDN, DGKZ, DIRAS1, DIRAS2, DLG4, DLGAP1, DLGAP3, DMTN, DNAJB2, DNAJC6, DNM1, DOCK3, DUSP8, ELFN2, ENHO, ENO2, ENTREP2, EPB41L1, EVI5L, FAIM2, FAM131B,
FAM163B, FAM219A, FBXL16, FBXO2, FBXO41, FBXO44, GABBR1, GABBR2, GABRD, GALNT17, GALNT9, GAS7, GDF1, GDI1, GIT1, GNAO1, GNG7, GPR162, GRIK5, GRIN1, GRIN2C, HCN2, HPCA, HPCAL4, HRH3,
IDS, IGSF8, IQSEC2, IQSEC3, ITPKA, JPH3, JPH4, KCNA2, KCNC1, KCNH3, KCNJ4, KCNJ9, KCNK4, KCNN1, KCNQ2, KCNS1, KCNT1, KCTD17, KIAA0513, KIF1A, KIF3C, KIF5A, KIFC2, KLC2, KNDC1,
LGI3, LINGO1, LMTK1, LMTK3, LRP3, LRRC4B, LRTM2, LY6H, LYNX1, MAP1A, MAP3K10, MAPK11, MAPK8IP1, MAPK8IP2, MAPK8IP3, MAPRE3, MAPT, MBP, MEGF8, MGAT3, MGAT5B, MOBP, MPPED1, MTSS2, MTURN,
NAPB, NCDN, NCS1, NDRG2, NDRG4, NGEF, NLGN2, NMNAT2, NPTXR, NRGN, NRXN2, NSG2, NSMF, NYAP1, OLFM1, PACSIN1, PALM, PAQR6, PDE1B, PDE2A, PDXP, PDZD4, PHF24, PHYHIP, PI4KA,
PIANP, PIP4K2B, PIP5K1C, PITPNM3, PKD1, PLEKHB1, PNMA3, PNMA8B, PPFIA3, PPFIA4, PPP1R1B, PPP2R2C, PPP2R5B, PPP3R1, PRKAR1B, PRKCG, PRKCZ, PRRT1, PRRT2, PSD, PTPN5, RAB11FIP4, RAB3A, RAB6B, RAP1GAP,
RAPGEF4, RASD2, RASGRF1, RBFOX1, RBFOX3, REEP2, RGS11, RIMS3, RIMS4, RNF112, RNF208, RPH3A, RUNDC3A, RUSC2, SCAMP5, SCN2B, SCN4B, SEPTIN3, SEPTIN4, SEPTIN5, SEZ6L2, SH2D5, SHANK1, SHC3, SLC12A5,
SLC17A7, SLC22A17, SLC25A22, SLC25A23, SLC4A3, SLC6A17, SLC8A2, SMIM10L2A, SMIM10L2B, SNAP91, SNCB, SNPH, SOWAHA, SPTBN2, SPTBN4, SRCIN1, STMN3, STX1A, STX1B, STXBP1, SULT4A1, SV2A, SV2B, SYN1, SYN2,
SYNDIG1L, SYNGAP1, SYNGR1, SYNGR3, SYP, SYT7, TAFA5, TEF, THRA, TMEM130, TMEM151A, TMEM151B, TMEM179, TMEM59L, TMOD2, TNK2, TOLLIP, TOM1L2, TPPP, TTBK1, TUBB4A, UNC13A, UNC5A, VAMP2, VSTM2L

Kinase: PNCK (pregnancy up-regulated nonubiquitous CaM kinase)
